# l-fucose catabolic process

Organism: Homo sapiens
Source: Harmonizome dataset GO Biological Process Annotations
Set type: biological process
Association: gene-biological process associations from curated gene annotations
Measurement: association by literature curation

The chemical reactions and pathways resulting in the breakdown of L-fucose (6-deoxy-Lgalactose). (Gene Ontology, GO_0042355)

Genes (9):
FUT1, FUT2, FUT4, FUT5, FUT6, FUT7, FUT8, FUT9, POFUT3

Link: http://amigo.geneontology.org/amigo/term/GO:0042355
